Set: taf1a
Species: Danio rerio
Database: FishEnrichr library GO Biological Process 2018
Set type: genes annotated to a Gene Ontology biological process

Genes (32):
- tnnt2b (troponin T type 2b (cardiac))
- ogdhb (oxoglutarate dehydrogenase b)
- tnnt2c (troponin T2c, cardiac)
- tnnt2e (troponin T2e, cardiac)
- sgcg (sarcoglycan, gamma)
- smyd1b (SET and MYND domain containing 1b)
- gnb5a (G protein subunit beta 5a)
- tpm4a (tropomyosin 4a)
- tnnt2d (troponin T2d, cardiac)
- ogdha (oxoglutarate dehydrogenase a)
- bag3 (BAG cochaperone 3)
- lrrc10 (leucine rich repeat containing 10)
- lims1 (LIM zinc finger domain containing 1)
- ankhd1 (ankyrin repeat and KH domain containing 1)
- hbegfb (heparin binding EGF like growth factor b)
- fbxo32 (F-box protein 32)
- tnnc1a (troponin C type 1a (slow))
- myh11a (myosin, heavy chain 11a, smooth muscle)
- tnnt3b (troponin T type 3b (skeletal, fast))
- strip1 (striatin interacting protein 1)
- slc2a12 (solute carrier family 2 member 12)
- si:ch211-266g18
- sgcd (sarcoglycan, delta (dystrophin-associated glycoprotein))
- nkx2
- tnnt3a (troponin T type 3a (skeletal, fast))
- lims2 (LIM zinc finger domain containing 2)
- tnnc1b (troponin C type 1b (slow))
- tnnt2a (troponin T type 2a (cardiac))
- rangrf (RAN guanine nucleotide release factor)
- dnd1 (DND microRNA-mediated repression inhibitor 1)
- desma (desmin a)
- apex1 (apurinic/apyrimidinic endodeoxyribonuclease 1)
